SLC16A6 (Homo sapiens): relations recorded in curated interaction databases

SLC16A6 interacts with AFF1 (IntAct/BioGRID) [PMID 26496610]; CASK (IntAct/BioGRID) [PMID 26496610]; CEP78 (IntAct/BioGRID) [PMID 26496610]; DDX39A (BioGRID) [PMID 32393512]; ELAVL1 (BioGRID) [PMID 19322201]; ERC1 (IntAct/BioGRID) [PMID 26496610]; H1-5 (IntAct/BioGRID) [PMID 30021884]; HNF4A (BIND) [PMID 14988562]; PRKN (BioGRID) [PMID 35256949]; WFS1 (IntAct) [PMID 32814053]; ZNF768 (IntAct/BioGRID) [PMID 26496610].